Organism: Homo sapiens
Source: Human Phenotype Ontology gene annotations

Genes with this phenotype in their diseases (30):
- STAT5B (signal transducer and activator of transcription 5B): Acute promyelocytic leukemia (ORPHA:520, frequent)
- NUMA1 (nuclear mitotic apparatus protein 1): Acute promyelocytic leukemia (ORPHA:520, frequent)
- FIP1L1 (factor interacting with PAPOLA and CPSF1): Acute promyelocytic leukemia (ORPHA:520, frequent)
- RARA (retinoic acid receptor alpha): Acute promyelocytic leukemia (ORPHA:520, frequent)
- PRKAR1A (protein kinase cAMP-dependent type I regulatory subunit alpha): Acute promyelocytic leukemia (ORPHA:520, frequent)
- CXCR4 (C-X-C motif chemokine receptor 4): WHIM syndrome (ORPHA:51636, very frequent); WHIM syndrome 1 (OMIM:193670)
- SRSF2 (serine and arginine rich splicing factor 2): Systemic mastocytosis with associated hematologic neoplasm (ORPHA:98849, frequent)
- IRF2BP2 (interferon regulatory factor 2 binding protein 2): Acute promyelocytic leukemia (ORPHA:520, frequent)
- JAK2 (Janus kinase 2): Primary myelofibrosis (ORPHA:824, occasional)
- ABCB7 (ATP binding cassette subfamily B member 7): X-linked sideroblastic anemia with ataxia (OMIM:301310, 2/2)
- KIT (KIT proto-oncogene, receptor tyrosine kinase): Systemic mastocytosis with associated hematologic neoplasm (ORPHA:98849, frequent)
- NPM1 (nucleophosmin 1): Acute promyelocytic leukemia (ORPHA:520, frequent)
- ASXL1 (ASXL transcriptional regulator 1): Systemic mastocytosis with associated hematologic neoplasm (ORPHA:98849, frequent)
- FASLG (Fas ligand): Autoimmune lymphoproliferative syndrome (ORPHA:3261, very rare)
- FAS (Fas cell surface death receptor): Autoimmune lymphoproliferative syndrome (ORPHA:3261, very rare)
- CASP10 (caspase 10): Autoimmune lymphoproliferative syndrome (ORPHA:3261, very rare)
- SRC (SRC proto-oncogene, non-receptor tyrosine kinase): thrombocytopenia 6 (OMIM:616937)
- BCOR (BCL6 corepressor): Acute promyelocytic leukemia (ORPHA:520, frequent)
- CALR (calreticulin): Primary myelofibrosis (ORPHA:824, occasional)
- WAS (WASP actin nucleation promoting factor): Wiskott-Aldrich syndrome (OMIM:301000, 1/1)
- RPS14 (ribosomal protein S14): Myelodysplastic syndrome associated with isolated del(5q) chromosome abnormality (ORPHA:86841, frequent)
- SLC7A7 (solute carrier family 7 member 7): Lysinuric protein intolerance (ORPHA:470, frequent)
- MPL (MPL proto-oncogene, thrombopoietin receptor): Primary myelofibrosis (ORPHA:824, occasional)
- TET2 (tet methylcytosine dioxygenase 2): Systemic mastocytosis with associated hematologic neoplasm (ORPHA:98849, frequent); Primary myelofibrosis (ORPHA:824, occasional)
- RBSN (rabenosyn, RAB effector): congenital myelofibrosis with anemia, neutropenia, developmental delay, and ocular abnormalities (OMIM:620939, 2/3)
- PML (PML nuclear body scaffold): Acute promyelocytic leukemia (ORPHA:520, frequent)
- STAT3 (signal transducer and activator of transcription 3): Acute promyelocytic leukemia (ORPHA:520, frequent)
- ZBTB16 (zinc finger and BTB domain containing 16): Acute promyelocytic leukemia (ORPHA:520, frequent)
- NABP1 (nucleic acid binding protein 1): Acute promyelocytic leukemia (ORPHA:520, frequent)
- TBL1XR1 (TBL1X/Y related 1): Acute promyelocytic leukemia (ORPHA:520, frequent)

Phenotype: Bone marrow hypercellularity
A larger than normal amount or percentage of hematopoietic cells relative to marrow fat.
Identifier: HP:0031020
Synonyms: Myeloid hyperplasia
Parent terms: is a Abnormality of multiple cell lineages in the bone marrow
